microRNA set: lung alveolus development
Species: Homo sapiens
Database: miEAA, miRPathDB GO Biological process mature

microRNAs (9):
- hsa-miR-140-5p
- hsa-miR-181a-5p
- hsa-miR-183-5p
- hsa-miR-200b-3p
- hsa-miR-200c-3p
- hsa-miR-203a-3p
- hsa-miR-429
- hsa-miR-6826-5p
- hsa-miR-6835-3p
